Set: Consecutive night shifts during mixed shift periods 22644 raw
Species: Homo sapiens
Database: Enrichr library UK Biobank GWAS v1
Set type: genes mapped to variants associated with a trait
Resource: https://www.ukbiobank.ac.uk/tag/gwas/

Genes (103):
TMEM150C EPHA7 FAM47A ZFHX4 TENM2 IL6 COPRS RHOJ NEDD1 NTRK2 MPP7 GK2 MAF RUNX1T1 CRYBG1 RPA4 DGKB EDAR TBC1D32 NOVA1 GSDMC KLHL29 CMTM7 ADAMTS17 MAGEC2
ACO1 TM4SF1 COP1 TRPM1 CPEB2 CWC22 ST6GALNAC3 ALKAL1 RSU1 FMR1 PCDH15 AQP7 FBXO9 GRIP1 MINDY3 CLEC1A USP34 AVPR1A DRD1 SORCS1 PRPS2 LRRD1 ATF7IP GALNTL6 CBX7
ANK1 TUBA3C NKAIN2 FANCL SPAG16 PARD3 FBLN2 CDH11 SUCLA2 EEF1A2 IRX1 SPHAR NRXN1 BCL11B PRICKLE1 CCS SDK1 KLK14 TMEM39B MTERF1 CYP2B6 KIF20B GPRC5B LIN7B EIF5A
RHAG KRT32 TMC6 XDH SEC63 CNTN5 PIK3C3 AQP4 REST ENOX2 SLC25A21-AS1 PCED1B PLCB1 CDH13 UBE3A LINC02901 GABRB1 KPNA1 WDR64 ADGRA3 DOCK5 SLCO4C1 SLC16A1 BCL11A AGR2
HNRNPH1 RYR2 DIAPH2
